H2R.pa
Caenorhabditis elegans, Alliance of Genome Resources curated wild-type expression

Anterior daughter cell of H2R.p, fuses into postembryonic large hypodermal syncytium hyp7.

Identifier: WBbt:0004634
Parent terms: is a hyp7 precursor cell

Genes expressed here (1):
- lon-3 (Cuticle collagen lon-3): (Nematoda Life Stage, in situ reporter) PMID:12019225
